microRNA: hsa-miR-34b-5p
Species: Homo sapiens
Database: DIANA-TarBase v9

Targets supported by HITS-CLIP (833):
ABCA3, ABCD2, ABCG2, ABR, ACOX1, ACSL1, ACSL6, ACTB, ACTR6, ACVR1C, ADAM22, ADAM23, ADAMTS4, ADCY1, ADCY3, ADGRB2, AGFG1, AGO4, AHCY, AIG1, AKAP6, AKR1A1, ALCAM, AMBRA1, AMER1,
ANK2, ANK3, ANKIB1, ANKRD11, ANKRD44, ANKRD50, ANKRD52, ANKS1B, ANO10, ANO4, ANO6, AP1S2, APBB1, APBB2, APEH, API5, APLP1, APP, ARFGEF1, ARHGAP12, ARHGEF10, ARHGEF12, ARHGEF17, ARHGEF7, ARID1A,
ARID5B, ARIH1, ARL15, ARL5B, ARMC10, ARMC8, ARNT2, ARPC4-TTLL3, ARRDC3, ASAP3, ASCC3, ASH1L, ASNS, ATF4, ATG13, ATG2B, ATM, ATMIN, ATP1A1, ATP1A3, ATP7A, ATRAID, ATRX, ATXN7L2, ATXN7L3,
B3GAT3, BABAM1, BABAM2, BAG6, BAZ1A, BAZ2A, BBS2, BCKDK, BHLHE40, BHLHE41, BLTP1, BLTP2, BOD1L1, BOK, BPNT2, BPTF, BRPF3, BRWD3, BTAF1, BTRC, C5orf24, CA11, CABIN1, CACNA1A, CACNA2D1,
CAMK2D, CAMTA1, CAMTA2, CASK, CASP4, CBX5, CCAR1, CCDC125, CCDC6, CCN3, CCND2, CCNT2, CD24, CDC50A, CDH11, CDH6, CDK19, CDK5R1, CDKL5, CDON, CELF1, CELF4, CELSR2, CEMIP, CEP57,
CEP68, CHD2, CHD8, CHGB, CHMP4B, CLASP2, CLSTN1, CLU, CNKSR2, CNNM1, CNNM2, CNOT1, CNOT6, CNTN1, CNTNAP1, CNTNAP5, COG4, COL12A1, COL18A1, COL4A2, COLGALT1, COPA, COPE, COTL1, CPEB3,
CPNE7, CREG2, CRIM1, CRKL, CROT, CSE1L, CSF1, CTNND2, CTTNBP2, CUL2, CUL3, CXADR, CXCL14, CYB5R2, CYTH2, DAAM1, DAGLA, DBNDD1, DCAF1, DCAF7, DCTN2, DCX, DDHD1, DDR1, DDX5,
DENND11, DENND1A, DESI1, DGKH, DICER1, DIP2A, DIP2B, DIP2C, DIPK2B, DISP1, DLG2, DMXL2, DNAJC11, DNER, DNM1L, DOCK3, DPP10, DPY19L3, DPY19L4, DPYSL3, DPYSL5, DROSHA, DSEL, DTX2, DUSP18,
DYNC1H1, DYNC1LI1, DZIP1, E2F5, ECPAS, EDC4, EDEM3, EDIL3, EEF1G, EFCAB7, EFR3B, EFTUD2, EIF1B, EIF2S1, EIF2S3B, EIF3A, EIF4B, EIF4G1, EIF5A2, ELAVL2, ELMOD1, EMC2, ENC1, ENPP1, ENPP2,
ENPP6, ENSG00000255508, ENSG00000258830, ENSG00000260272, ENSG00000262526, ENSG00000269307, ENSG00000271741, ENSG00000273217, ENSG00000285505, ENSG00000285953, ENSG00000288725, ENSG00000288894, ENSG00000289027, ENSG00000291240, EOGT, EPHA4, ERBB4, ERBIN, ESD, ESRRG, ETS2, ETV1, EXT2, EYA3, EZR,
FAM114A2, FAM171B, FAR2, FASN, FBH1, FBXO11, FBXO28, FBXO3, FBXO34, FBXO8, FBXW2, FCGBP, FEM1B, FEM1C, FERMT2, FHIP1A, FKBP4, FKBP8, FLNC, FOCAD, FOXN2, FRMPD3, FRRS1L, FRYL, FUBP1,
FZD4, G3BP1, G3BP2, GABARAP, GABPB1, GABRA1, GABRG2, GAPVD1, GAS7, GBA2, GBF1, GGNBP2, GGT1, GHITM, GIGYF2, GJB1, GLOD4, GLUD1, GNAI3, GNAQ, GNPDA1, GOLGA5, GOLGB1, GPATCH8, GPR173,
GPR37, GRAMD1B, GRHPR, GRIA3, GRIN2A, GSG1L, GSTM2, GSTP1, GTF2B, H2AC8, HACE1, HBP1, HCN1, HDAC6, HEATR1, HECA, HECTD1, HECTD2, HECTD4, HECW1, HERC2, HIVEP3, HLF, HMG20A, HNRNPF,
HNRNPR, HNRNPUL2, HS6ST2, HSD17B11, HSPA12A, HSPA13, HSPA4L, HSPA8, HUWE1, IGSF8, INO80, INPP4A, INSM1, IPO5, IPO8, ITGA9, ITPR2, JAZF1, JMY, JUP, KAT6A, KAT6B, KBTBD11-OT1, KBTBD12, KCND3,
KCTD16, KCTD8, KDM3A, KDM5D, KDM6A, KHDRBS3, KIAA0513, KIAA1549L, KIF26B, KIF7, KMT2A, KMT2C, KPNA6, KPNB1, KRIT1, LAMP1, LARP1, LARP4B, LDLRAD3, LIMS1, LMO3, LONRF1, LPCAT2, LPCAT3, LRP1,
LRP1B, LRRC40, LRRC58, LRRC7, LRRN3, LRTM2, LRWD1, LTN1, LYST, LZTFL1, MACF1, MADD, MAGEE1, MAGI1, MANEA, MAP2, MAP2K4, MAP3K2, MAP3K5, MAP3K9, MARK1, MAST1, MAST4, MAT2B, MATR3,
MBD5, MBNL1, MBOAT2, MCTP1, MCTS1, MDH1, MDH2, MED14, MEF2A, MET, METTL25B, MFF, MFSD11, MGA, MICU2, MIMS1, MINDY3, MLLT3, MMP16, MN1, MPDZ, MPHOSPH9, MRPS35, MRTFA, MSANTD3-TMEFF1,
MSH2, MSMO1, MTCL2, MTMR4, MTX2, MVB12B, MXI1, MYCBP2, MYH9, MYO5A, MYSM1, NAA35, NAP1L1, NARF, NARS2, NBR1, NCAM1, NCAPD2, NCOA7, NCOR1, NCOR2, NDUFA10, NDUFB1, NDUFS1, NDUFV1,
NECAP1, NEGR1, NEMF, NEXMIF, NF1, NFAT5, NFATC3, NFE2L1, NFIX, NIPBL, NIPSNAP1, NKRF, NLGN1, NLGN2, NLGN3, NOVA1, NPEPPS, NR4A3, NRN1, NSA2, NSD1, NSG1, NSMAF, NT5C2, NTRK2,
NUDT22, NUFIP2, NUP188, NUP205, NXPH1, OGDH, OPA1, ORC4, PAG1, PALLD, PAN3, PANK1, PARD6B, PAXBP1, PCDH1, PCDH17, PCDH9, PCF11, PCGF2, PCLO, PCM1, PCNP, PDCD2, PDCD4, PDCD6IP,
PDE4B, PDHX, PDK4, PDS5A, PEG10, PGM2L1, PGRMC2, PHACTR1, PHACTR4, PHC2, PHF24, PHLPP1, PHYHIPL, PIAS1, PIK3R1, PIK3R4, PIP4P2, PIP5K1A, PLAGL1, PLCB1, PLCE1, PLEKHA5, PLEKHA6, PLP1, PLPPR4,
PLXNA2, PLXNA4, PNPO, POGZ, POU3F3, POU3F4, PPARGC1B, PPFIBP1, PPM1A, PPM1E, PPP1CC, PPP1R9B, PPP2CB, PPP4R1, PPP4R3A, PREPL, PREX2, PRKCE, PRMT1, PRRC2C, PRUNE2, PSMB1, PSMD6, PSME3, PTP4A2,
PTPN13, PTPN23, PTPN4, PTPRD, PTPRF, PTPRG, PTPRK, PTPRO, PURA, PYGB, PYGL, QKI, R3HDM2, RAB10, RAB1B, RAB3C, RAB7A, RABGAP1, RAD51C, RAF1, RALGAPA1, RAMP1, RAP2C, RAPGEF2, RAPGEF6,
RAPGEFL1, RASGRF1, RASGRP1, RASGRP3, RB1CC1, RBFOX1, RBM14-RBM4, RBM15B, RBM24, RBM25, RBM5, RCOR1, REPS1, RETSAT, REV3L, RFX3, RGS7BP, RIC1, RICTOR, RIDA, RIMBP2, RINT1, RIT1, RLIG1, RNF144A,
RNF146, RNF157, RNF180, RNF19B, RNF2, ROCK2, RORA, RPGRIP1L, RPN1, RPS29, RPS3A, RPS6KB1, RRAGC, RSBN1, RSU1, RTF1, RTF2, RTL6, RTN1, RUNX1T1, RXRB, RYR2, SALL1, SCCPDH, SCD5,
SCG2, SCN2B, SCN3A, SCN8A, SDHA, SEL1L, SEMA3G, SENP6, SEPSECS, SESTD1, SGPP1, SGPP2, SGSM2, SH3BGRL2, SH3GLB1, SHISA4, SIN3B, SKIDA1, SLC1A4, SLC25A36, SLC25A6, SLC43A2, SLC4A10, SLC6A1, SLC6A15,
SLC7A4, SLC9A1, SLC9A7, SLF1, SLIT2, SLITRK1, SLITRK2, SMAD4, SMAP1, SMARCC2, SMG5, SMOC1, SNIP1, SNRPB, SNRPD3, SNX17, SNX30, SNX6, SORBS2, SORL1, SOS2, SOX4, SOX9, SP3, SPART,
SPAST, SPHKAP, SPTBN1, SPTSSA, SPTSSB, SRGAP1, SRP54, SRRM2, SRSF11, SRSF2, SS18, SSH2, SSRP1, ST18, ST6GAL1, ST7, ST8SIA5, STAT3, STC1, STIP1, STK4, STMN2, STT3A, STX5, STXBP1,
STXBP5L, STXBP6, SVIL, SYBU, SYCP2L, SYNDIG1, SYNGR2, SYNJ1, SYNJ2, SYT11, SYT13, SYT4, SYT9, SYTL2, SZT2, TACR1, TAF3, TAF5, TANC2, TAOK1, TARDBP, TBC1D14, TBC1D24, TCF4, TCTN3,
TENM2, TGFBR1, TGFBRAP1, THBS1, THBS2, TIGD6, TLE1, TLN1, TM6SF1, TM9SF3, TM9SF4, TMEFF1, TMEM132B, TMEM165, TMEM167A, TMEM178B, TMEM200A, TMEM67, TMEM87A, TMEM9, TMEM9B, TMOD2, TMX3, TNFRSF1A, TNPO1,
TNRC6B, TOM1L2, TOP2A, TOP2B, TPD52L2, TPGS2, TPI1, TRAF3, TRAK1, TRAK2, TRAPPC13, TRMT112, TSC2, TSC22D2, TSPAN13, TSPAN7, TTC3, TUBB4A, TUBGCP5, TULP4, TYRO3, UBA1, UBE2J1, UBE2O, UBE2R2,
UBE2W, UBE3C, UBE4A, UBLCP1, UBN2, UBR3, UBR4, UBXN6, ULK2, UNC5D, USP14, USP32, USP33, USP34, USP7, USP9Y, UTP20, UTRN, VIRMA, VPS11, VPS13C, VPS36, VPS39, VPS50, VWF,
WAC, WASF1, WASF3, WASHC5, WDFY3, WDR7, WDR74, WHAMM, WRNIP1, XBP1, XK, XRN1, YIPF6, YTHDF1, YWHAB, YWHAH, ZBED1, ZBTB18, ZBTB8A, ZC3H14, ZCCHC2, ZFAT, ZFR, ZFYVE26, ZMPSTE24,
ZMYM2, ZMYM6, ZNF207, ZNF516, ZNF639, ZNF652, ZNF687, ZSWIM6

Targets supported by HITS-CLIP, Microarrays (4):
- H3C1 (H3 clustered histone 1)
- CADM2 (cell adhesion molecule 2)
- C16orf46 (chromosome 16 open reading frame 46)
- MAP1B (microtubule associated protein 1B)

Targets supported by Luciferase Reporter Assay (3):
- CD276 (CD276 molecule)
- YY1 (YY1 transcription factor)
- HNF4A (hepatocyte nuclear factor 4 alpha)

Targets supported by Microarrays (94):
ACER1, ADAM20, ADAMTS9, AKAP12, ARHGDIB, BCL2A1, BMP2, C6orf15, CALHM1, CCNB2, CCNG1, CD274, CDCA3, CDH2, CENPI, CENPK, CHRNA6, CPB2, CRCT1, CSF2, DCAF12L1, DEPDC1, DUSP4, E2F7, FLJ40288,
GAL, GKN1, GKN2, GSTA5, H2BC14, H4C14, H4C15, HAPLN1, HAS2, HBEGF, HCAR2, HSD11B1, IFNL2, IGFL1, IL1R2, IL23A, IL24, IL6, IMPG2, INHBA, KCNA2, KIF23, KIF4A, KRTAP24-1, LCP1,
LUZP2, METTL24, MICB, MLLT11, MMD, NCEH1, NLRP11, NOSTRIN, NUF2, OLAH, OR10G2, OR1C1, OR4A47, OR4E2, OR51A4, OR52N5, OXER1, PCDHB1, PDE6G, PDGFB, PKIB, PLAUR, PRAMEF2, PRTG, RASGRP4,
RHOF, RLN2, RND1, SLC45A2, SLC66A1LP, SORCS3, SRPX2, TAS2R16, TEK, TESPA1, TFPI2, TMEM156, TMEM229A, TMPRSS15, TNFSF4, TRAF1, UCHL1, ZFP57, ZNF114
